Organism: Homo sapiens
Source: MSigDB 2026.2.Hs, GO molecular function

Members (6):
RC3H1, RC3H2, SRSF3, ZFP36, ZFP36L1, ZFP36L2

Gene list: GOMF_PROTEIN_RNA_SEQUENCE_SPECIFIC_ADAPTOR_ACTIVITY
protein-RNA sequence-specific adaptor activity
Exact source: GO:0160134
